# nicotinamide phosphoribosyltransferase activity

Organism: Mus musculus
Source: Gene Ontology annotations
Aspect: molecular function
Evidence codes: IBA biological aspect of ancestor; IDA direct assay; IEA electronic annotation; ISO sequence orthology

Catalysis of the reaction: diphosphate + nicotinamide mononucleotide = 5-phospho-alpha-D-ribose 1-diphosphate + H+ + nicotinamide.

Genes annotated directly (1):
- Nampt (nicotinamide phosphoribosyltransferase): enables, IDA (part of NAD+ biosynthetic process via the salvage pathway) PMID:15381699; IDA PMID:15381699; IDA PMID:25223558; IEA; 2 more

Identifier: GO:0047280
Parent terms: is a pentosyltransferase activity
